# Protein Synthesis: Phenylalanine

Organism: Mus musculus
Source: PathWhiz, Enrichment Map gene sets
Note: members projected from human orthologs

Genes (37):
- Farsa (phenylalanyl-tRNA synthetase, alpha subunit)
- Farsb (phenylalanyl-tRNA synthetase, beta subunit)
- Rack1 (receptor for activated C kinase 1)
- Rpl11 (ribosomal protein L11)
- Rpl13a (ribosomal protein L13A)
- Rpl17 (ribosomal protein L17)
- Rpl18 (ribosomal protein L18)
- Rpl18a (ribosomal protein L18A)
- Rpl19 (ribosomal protein L19)
- Rpl22 (ribosomal protein L22)
- Rpl23 (ribosomal protein L23)
- Rpl24 (ribosomal protein L24)
- Rpl26 (ribosomal protein L26)
- Rpl32 (ribosomal protein L32)
- Rpl37 (ribosomal protein L37)
- Rpl39 (ribosomal protein L39)
- Rpl4 (ribosomal protein L4)
- Rpl7 (ribosomal protein L7)
- Rplp1 (ribosomal protein lateral stalk subunit P1)
- Rplp2 (ribosomal protein lateral stalk subunit P2)
- Rps10 (ribosomal protein S10)
- Rps11 (ribosomal protein S11)
- Rps14 (ribosomal protein S14)
- Rps15a (ribosomal protein S15A)
- Rps16 (ribosomal protein S16)
- Rps18 (ribosomal protein S18)
- Rps19 (ribosomal protein S19)
- Rps21 (ribosomal protein S21)
- Rps25 (ribosomal protein S25)
- Rps26 (ribosomal protein S26)
- Rps27 (ribosomal protein S27)
- Rps3 (ribosomal protein S3)
- Rps4x (ribosomal protein S4, X-linked)
- Rps5 (ribosomal protein S5)
- Rps7 (ribosomal protein S7)
- Rps9 (ribosomal protein S9)
- Rpsa (ribosomal protein SA)

Identifier: PW112934
